PMC7927998-2020 249243 SLOMA SUPPL TAB3.xls-down Coding patient3-NTN1
Homo sapiens, Enrichr library Rummagene signatures

Study: PMC7927998
Set type: gene sets mined from supplementary tables of open-access papers
Resource: https://rummagene.com/

Labelled down (24):
WNT5B, LIPT2, DPM3, RHD, SLC44A4, MCOLN2, CD34, WNT6, CKS1B, ALAS2, TRIB2, RRP9, PLD6, HES6, TNFRSF25, HBG1, RHCE, PRR19, NEURL1B, HBG2, OR2AK2, GALNT12, FABP3, RIBC2
